Relations of Homo sapiens PTPDC1 in MSigDB transcription factor motif sets, through Pathway Commons

PTPDC1 has its expression controlled by LEF1; NR3C1; RFX1.